Organism: Mus musculus
Source: miEAA, GO Annotations indirect mature

microRNAs (6):
mmu-miR-129-5p, mmu-miR-133a-3p, mmu-miR-329-3p, mmu-miR-362-3p, mmu-miR-466q, mmu-miR-511-5p

microRNA set: positive regulation of renin secretion into blood stream (GO:1900135)
